Organism: Homo sapiens
Source: TFLink, small- and large-scale evidence (part 2 of 4)

Targets, continued:
EIF2B5, EIF2D, EIF2S1, EIF2S2, EIF2S3, EIF3A, EIF3B, EIF3D, EIF3E, EIF3F, EIF3H, EIF3I, EIF3J, EIF3K, EIF3L, EIF3M, EIF4A1, EIF4A2, EIF4A3, EIF4B, EIF4E, EIF4E2, EIF4EBP1, EIF4EBP2, EIF4EBP3,
EIF4ENIF1, EIF4G1, EIF4G2, EIF4G3, EIF4H, EIF5, EIF5A, EIF5A2, EIF5B, EIF6, EIPR1, ELAC1, ELAC2, ELAPOR2, ELAVL1, ELAVL3, ELF1, ELF2, ELF3, ELF4, ELK3, ELK4, ELL, ELL2, ELL3,
ELMO2, ELMOD2, ELMOD3, ELN, ELOA, ELOB, ELOC, ELOF1, ELOVL1, ELOVL2, ELOVL5, ELOVL6, ELP1, ELP2, ELP3, ELP4, ELP5, ELP6, EMC1, EMC2, EMC3, EMC4, EMC6, EMC7, EMC8,
EMC9, EMD, EME1, EME2, EMG1, EMILIN1, EMILIN2, EML2, EML3, EML4, EML6, EMP2, EMP3, EMSY, EMX1, EN1, ENAH, ENC1, ENDOD1, ENDOG, ENDOV, ENGASE, ENKUR, ENO1, ENO3,
ENO4, ENOPH1, ENOSF1, ENPP1, ENPP3, ENPP4, ENSA, ENTPD2, ENTPD4, ENTPD5, ENTPD6, ENTPD7, ENTPD8, ENTR1, ENTREP3, ENY2, EOLA1, EOLA2, EP300, EP400, EP400P1, EPAS1, EPB41, EPB41L1, EPB41L2,
EPB41L3, EPB41L4B, EPB41L5, EPB42, EPC1, EPC2, EPCAM, EPG5, EPHA2, EPHA4, EPHB4, EPHB6, EPHX1, EPHX2, EPM2AIP1, EPN1, EPN2, EPO, EPOP, EPOR, EPPK1, EPRS1, EPS15, EPS15L1, EPS8,
EPS8L2, EPS8L3, EPSTI1, ERAL1, ERAP1, ERBB2, ERBB3, ERBB4, ERBIN, ERC1, ERCC1, ERCC2, ERCC3, ERCC4, ERCC6, ERCC6L2, ERCC8, EREG, ERF, ERFE, ERFL, ERG, ERG28, ERGIC1, ERGIC2,
ERGIC3, ERH, ERI1, ERI2, ERI3, ERICH1, ERICH6, ERLEC1, ERLIN1, ERLIN2, ERLN, ERMAP, ERMARD, ERMP1, ERN1, ERO1A, ERO1B, ERP29, ERP44, ERRFI1, ERV3-1, ERVFRD-1, ERVK3-1, ERVV-1, ESCO1,
ESCO2, ESD, ESF1, ESM1, ESPL1, ESPN, ESR2, ESRRA, ESS2, ESYT1, ESYT2, ETAA1, ETF1, ETFA, ETFB, ETFDH, ETFRF1, ETHE1, ETNK1, ETNK2, ETNPPL, ETS2, ETV1, ETV2, ETV3,
ETV4, ETV5, ETV6, EVA1B, EVA1C, EVC, EVC2, EVI2B, EVI5, EVI5L, EVL, EVPL, EWSR1, EXD1, EXD2, EXD3, EXO1, EXO5, EXOC1, EXOC2, EXOC3, EXOC3L1, EXOC3L2, EXOC3L4, EXOC4,
EXOC5, EXOC6B, EXOC7, EXOC8, EXOG, EXOSC1, EXOSC10, EXOSC2, EXOSC3, EXOSC4, EXOSC5, EXOSC6, EXOSC7, EXOSC8, EXOSC9, EXPH5, EXT1, EXT2, EXTL2, EXTL3, EYA3, EYS, EZH1, EZH2, EZR,
F10, F11R, F12, F2, F2RL3, F3, F5, F7, F8, FA2H, FAABTP, FAAH, FAAP100, FAAP20, FAAP24, FABP1, FABP4, FABP5, FADD, FADS1, FADS2, FAF1, FAF2, FAH, FAHD1,
FAHD2A, FAIM, FAM107B, FAM110A, FAM111A, FAM114A1, FAM114A2, FAM117A, FAM117B, FAM120A, FAM120AOS, FAM120B, FAM120C, FAM124B, FAM131A, FAM131C, FAM133B, FAM135A, FAM13A, FAM13B, FAM13C, FAM149B1, FAM151B, FAM161A, FAM161B,
FAM162A, FAM162B, FAM167A, FAM168A, FAM168B, FAM169A, FAM171A1, FAM171A2, FAM174A, FAM174B, FAM174C, FAM177A1, FAM178B, FAM184A, FAM187A, FAM193A, FAM193B, FAM194C, FAM199X, FAM20A, FAM20B, FAM20C, FAM216A, FAM217B, FAM219A,
FAM219B, FAM220A, FAM221B, FAM222A, FAM222B, FAM227A, FAM227B, FAM228B, FAM229B, FAM234A, FAM234B, FAM241A, FAM241B, FAM32A, FAM3A, FAM3C, FAM43A, FAM43B, FAM47E, FAM53B, FAM53C, FAM76A, FAM76B, FAM78A, FAM81A,
FAM86C1P, FAM89A, FAM89B, FAM8A1, FAM91A1, FAN1, FANCA, FANCB, FANCC, FANCD2, FANCE, FANCG, FANCI, FANCL, FANCM, FARP1, FARP2, FARS2, FARSA, FARSB, FAS, FASN, FASTK, FASTKD1, FASTKD2,
FASTKD3, FASTKD4, FASTKD5, FAT1, FAT4, FAU, FAXDC2, FBF1, FBH1, FBL, FBLN1, FBLN7, FBN2, FBN3, FBP1, FBRS, FBRSL1, FBXL12, FBXL13, FBXL14, FBXL17, FBXL18, FBXL19, FBXL20, FBXL3,
FBXL5, FBXL6, FBXL8, FBXL9P, FBXO10, FBXO11, FBXO15, FBXO16, FBXO17, FBXO21, FBXO22, FBXO24, FBXO28, FBXO3, FBXO30, FBXO31, FBXO32, FBXO33, FBXO34, FBXO36, FBXO38, FBXO4, FBXO41, FBXO42, FBXO43,
FBXO44, FBXO45, FBXO46, FBXO48, FBXO5, FBXO7, FBXO9, FBXW11, FBXW2, FBXW4, FBXW5, FBXW7, FBXW8, FBXW9, FCER1A, FCER2, FCF1, FCGR2A, FCGRT, FCHO1, FCHO2, FCHSD1, FCHSD2, FCRLA, FCRLB,
FCSK, FDFT1, FDPS, FDX1, FDX2, FDXACB1, FDXR, FECH, FEM1A, FEM1B, FEM1C, FEN1, FER, FERMT1, FERMT2, FERMT3, FETUB, FFAR3, FFAR4, FGA, FGB, FGD1, FGD2, FGD3, FGD4,
FGD6, FGF11, FGF20, FGF21, FGF5, FGF9, FGFR1, FGFR1OP2, FGFR2, FGFR3, FGFR4, FGFRL1, FGG, FGGY, FGL1, FH, FHAD1, FHDC1, FHIP1A, FHIP1B, FHIP2A, FHIP2B, FHL1, FHL2, FHL3,
FHOD3, FIBCD1, FIBP, FICD, FIG4, FIGN, FIGNL1, FILIP1, FILIP1L, FIP1L1, FIS1, FITM2, FIZ1, FKBP10, FKBP14, FKBP15, FKBP1A, FKBP1B, FKBP2, FKBP3, FKBP4, FKBP5, FKBP7, FKBP8, FKBP9,
FKBPL, FKRP, FKSG59, FKTN, FLACC1, FLAD1, FLCN, FLII, FLNA, FLNB, FLNC, FLOT1, FLOT2, FLRT3, FLT3LG, FLVCR1, FLVCR2, FLYWCH1, FLYWCH2, FMC1, FMNL1, FMNL2, FMNL3, FMO4, FMO5,
FMR1, FN1, FN3K, FN3KRP, FNBP1, FNBP1L, FNBP4, FNDC10, FNDC11, FNDC3A, FNDC3B, FNDC4, FNIP1, FNIP2, FNTA, FNTB, FOCAD, FOLR2, FOLR3, FOS, FOSB, FOSL1, FOSL2, FOXA1, FOXA2,
FOXA3, FOXC1, FOXF2, FOXH1, FOXJ2, FOXJ3, FOXK1, FOXK2, FOXL2, FOXL2NB, FOXM1, FOXN2, FOXN3, FOXO1, FOXO3, FOXO4, FOXO6, FOXP1, FOXP2, FOXP4, FOXQ1, FOXRED1, FOXRED2, FPGS, FPR1,
FPR3, FRA10AC1, FRAS1, FRAT1, FRAT2, FRG1, FRMD3, FRMD4A, FRMD4B, FRMD8, FRRS1, FRS2, FRS3, FRYL, FRZB, FSAF1, FSCN1, FSD1, FSD1L, FSIP1, FST, FSTL3, FTCD, FTCDNL1, FTH1,
FTL, FTO, FTSJ1, FTSJ3, FUBP1, FUBP3, FUCA1, FUCA2, FUNDC2, FUOM, FUS, FUT1, FUT2, FUT3, FUT5, FUT6, FUT7, FUZ, FXR1, FXR2, FXYD1, FXYD2, FXYD5, FYCO1, FYN,
FYRD1, FYTTD1, FZD1, FZD3, FZD4, FZD5, FZD7, FZD9, FZR1, G0S2, G2E3, G3BP1, G3BP2, G6PC1, G6PC3, G6PD, GAA, GAB1, GAB2, GAB3, GABARAP, GABARAPL1, GABARAPL2, GABBR1, GABPA,
GABPB1, GABPB2, GABRE, GAD1, GADD45A, GADD45B, GADD45G, GADD45GIP1, GADL1, GAK, GAL3ST1, GAL3ST2, GAL3ST4, GALE, GALK1, GALK2, GALM, GALNS, GALNT1, GALNT10, GALNT11, GALNT12, GALNT2, GALNT4, GALNT7,
GALT, GAMT, GAN, GANAB, GANC, GAPDH, GAPVD1, GAR1, GAREM1, GARRE1, GARS1, GART, GAS2, GAS2L1, GAS2L3, GAS7, GASK1B, GAST, GATA1, GATA2, GATA6, GATAD1, GATAD2A, GATAD2B, GATB,
GATC, GATD1, GATM, GBA1, GBA2, GBE1, GBP1, GBP2, GBP3, GBP4, GBP5, GBX2, GCA, GCAT, GCC1, GCFC2, GCH1, GCHFR, GCKR, GCLC, GCLM, GCN1, GCNT1, GCNT2, GCSAML,
GCSH, GDAP1, GDAP2, GDE1, GDF1, GDF11, GDF15, GDF2, GDF5, GDF7, GDI2, GDNF, GDPD1, GDPD4, GDPD5, GDPGP1, GEMIN2, GEMIN5, GEMIN6, GEMIN7, GEMIN8, GEN1, GET1, GET3, GET4,
GFER, GFI1, GFI1B, GFM1, GFM2, GFOD1, GFOD2, GFPT1, GFPT2, GFUS, GGA1, GGA2, GGA3, GGACT, GGCT, GGCX, GGH, GGNBP2, GGPS1, GGT7, GHDC, GHITM, GHRL, GID8, GIGYF1,
GIGYF2, GIMAP4, GIN1, GINM1, GINS1, GINS2, GINS3, GINS4, GIPC1, GIPC2, GIT1, GIT2, GJB1, GJC2, GK, GK5, GLA, GLB1, GLB1L, GLB1L3, GLCCI1, GLCE, GLDC, GLE1, GLG1,
GLI1, GLI4, GLIPR1, GLIS1, GLIS2, GLMN, GLMP, GLO1, GLOD4, GLRX, GLRX3, GLRX5, GLS, GLS2, GLT8D1, GLT8D2, GLTP, GLTPD2, GLUD1, GLUL, GLYCTK, GLYR1, GMCL1, GMDS, GMEB1,
GMEB2, GMFB, GMFG, GMIP, GMNN, GMPPA, GMPPB, GMPR, GMPR2, GMPS, GNA11, GNA12, GNA13, GNAI2, GNAI3, GNAL, GNAQ, GNAS, GNAT1, GNAT2, GNAZ, GNB1, GNB1L, GNB2, GNB3,
GNB4, GNB5, GNG10, GNG3, GNG4, GNG5, GNG7, GNL1, GNL2, GNL3, GNMT, GNPAT, GNPDA1, GNPDA2, GNPNAT1, GNPTAB, GNPTG, GNS, GOLGA1, GOLGA2, GOLGA3, GOLGA4, GOLGA5, GOLGA7, GOLGA8A,
GOLGB1, GOLIM4, GOLM2, GOLPH3, GOLPH3L, GOLT1A, GOLT1B, GON4L, GOPC, GORAB, GORASP1, GORASP2, GOSR1, GOSR2, GOT1, GOT2, GP1BB, GP6, GPAA1, GPALPP1, GPAM, GPANK1, GPAT3, GPAT4, GPATCH11,
GPATCH2, GPATCH2L, GPATCH3, GPATCH4, GPATCH8, GPBP1, GPBP1L1, GPC2, GPC3, GPC6, GPCPD1, GPD1, GPD2, GPHA2, GPHN, GPHRA, GPHRB, GPI, GPKOW, GPLD1, GPN1, GPN2, GPN3, GPNMB, GPR107,
GPR108, GPR119, GPR137, GPR146, GPR155, GPR157, GPR160, GPR176, GPR180, GPR21, GPR3, GPR35, GPR39, GPR85, GPRC5C, GPRIN1, GPRIN3, GPS2, GPSM1, GPSM2, GPSM3, GPT, GPT2, GPX1, GPX2,
GPX3, GPX4, GPX7, GPX8, GRAMD1A, GRAMD2A, GRAMD2B, GRAP2, GRB14, GRB2, GRB7, GREB1, GREB1L, GRHL1, GRHL3, GRHPR, GRIK4, GRIN3B, GRINA, GRIP2, GRIPAP1, GRK2, GRK3, GRK4, GRK5,
GRK6, GRM2, GRM8, GRN, GRPEL1, GRPEL2, GRSF1, GRTP1, GRWD1, GSAP, GSDMA, GSDMC, GSDMD, GSDME, GSE1, GSK3A, GSK3B, GSKIP, GSN, GSPT1, GSR, GSS, GSTA4, GSTCD, GSTK1,
GSTM3, GSTM4, GSTO1, GSTO2, GSTP1, GSTZ1, GTF2A1, GTF2A2, GTF2B, GTF2E2, GTF2F1, GTF2F2, GTF2H1, GTF2H3, GTF2H4, GTF2H5, GTF2I, GTF2IRD1, GTF3A, GTF3C1, GTF3C2, GTF3C3, GTF3C4, GTF3C5, GTF3C6,
GTPBP1, GTPBP10, GTPBP2, GTPBP3, GTPBP4, GTPBP6, GTPBP8, GTSF1, GUCA1A, GUCD1, GUF1, GUK1, GULP1, GUSB, GVQW3, GXYLT1, GXYLT2, GYG1, GYPA, GYPB, GYPE, GYS1, GZF1, H1-0, H1-10,
H1-2, H1-3, H1-4, H1-5, H2AC1, H2AC11, H2AC12, H2AC14, H2AC18, H2AC20, H2AC21, H2AC25, H2AC4, H2AC6, H2AC7, H2AJ, H2AX, H2AZ1, H2AZ2, H2BC1, H2BC11, H2BC12, H2BC13, H2BC14, H2BC15,
H2BC17, H2BC21, H2BC26, H2BC3, H2BC4, H2BC5, H2BC9, H3-3A, H3-4, H3C1, H3C15, H4C1, H4C7, H6PD, HAAO, HABP4, HACD1, HACD2, HACD3, HACE1, HACL1, HACL2, HADH, HADHA, HAGH,
HAGHL, HAL, HAMP, HAP1, HAPSTR1, HARS1, HARS2, HAS3, HASPIN, HAT1, HAUS1, HAUS2, HAUS3, HAUS4, HAUS5, HAUS6, HAUS8, HAVCR2, HAX1, HBD, HBE1, HBEGF, HBG2, HBP1, HBS1L,
HCCS, HCFC1, HCFC1R1, HCFC2, HCN3, HCST, HDAC1, HDAC10, HDAC11, HDAC3, HDAC4, HDAC5, HDAC6, HDAC7, HDAC9, HDDC2, HDDC3, HDGF, HDGFL2, HDHD2, HDHD3, HDIP1, HDLBP, HEATR1, HEATR3,
HEATR5A, HEATR5B, HEATR6, HEBP1, HEBP2, HECA, HECTD1, HECTD2, HECTD3, HECTD4, HEG1, HELB, HELQ, HELZ, HELZ2, HEMGN, HEMK1, HEMK2, HEPACAM2, HEPH, HERC1, HERC3, HERC4, HERPUD1, HERPUD2,
HES1, HES2, HES4, HES6, HES7, HESX1, HEXA, HEXB, HEXD, HEXIM1, HEXIM2, HEY1, HEY2, HFM1, HGD, HGFAC, HGH1, HGS, HGSNAT, HHEX, HHIPL1, HIBADH, HIBCH, HIC2, HIF1A,
HIF1AN, HIF3A, HIGD1A, HIGD2B, HIKESHI, HILPDA, HINFP, HINT1, HINT2, HINT3, HIP1, HIPK1, HIPK2, HIPK3, HIRA, HIRIP3, HIVEP1, HIVEP2, HJURP, HJV, HK1, HK2, HKDC1, HLA-A, HLA-DMA,
HLA-DRB1, HLCS, HLF, HLTF, HM13, HMBOX1, HMBS, HMCES, HMG20A, HMG20B, HMGA1, HMGA2, HMGB1, HMGB2, HMGCL, HMGCR, HMGCS1, HMGN1, HMGN2, HMGN3, HMGN4, HMGN5, HMGXB3, HMGXB4, HMMR,
HMOX1, HMOX2, HMSD, HMX3, HNF1A, HNF1B, HNF4A, HNF4G, HNMT, HNRNPA0, HNRNPA1, HNRNPA2B1, HNRNPA3, HNRNPAB, HNRNPC, HNRNPD, HNRNPDL, HNRNPF, HNRNPH1, HNRNPH2, HNRNPH3, HNRNPK, HNRNPL, HNRNPLL, HNRNPM,
HNRNPR, HNRNPU, HNRNPUL1, HNRNPUL2, HNRNPUL2-BSCL2, HOGA1, HOMER1, HOMER2, HOMER3, HOMEZ, HOOK1, HOOK2, HOOK3, HOPX, HOXA4, HOXA5, HOXB2, HOXB4, HOXB9, HOXC10, HOXC6, HOXD1, HOXD10, HP, HP1BP3,
HPCAL1, HPD, HPF1, HPGD, HPN, HPR, HPS1, HPS3, HPS4, HPS5, HPS6, HPX, HRAS, HRC, HRH1, HS1BP3, HS2ST1, HS3ST3A1, HS3ST3B1, HS6ST1, HSBP1, HSBP1L1, HSCB, HSD17B10, HSD17B11,
HSD17B12, HSD17B14, HSD17B4, HSD17B6, HSD17B7, HSD17B8, HSD3B7, HSDL1, HSDL2, HSF1, HSF2, HSF2BP, HSF4, HSP90AA1, HSP90AB1, HSP90B1, HSPA12A, HSPA13, HSPA14, HSPA1A, HSPA1B, HSPA1L, HSPA4, HSPA4L, HSPA5,
HSPA8, HSPA9, HSPB1, HSPB2, HSPB2-C11orf52, HSPB9, HSPBAP1, HSPBP1, HSPD1, HSPE1, HSPE1-MOB4, HSPG2, HSPH1, HTATIP2, HTATSF1, HTD2, HTR1D, HTR3E, HTR5A, HTR7, HTRA2, HTT, HUS1, HUS1B, HUWE1,
HVCN1, HYAL1, HYAL2, HYAL3, HYCC1, HYCC2, HYI, HYKK, HYLS1, HYOU1, HYPK, IARS1, IARS2, IBA57, IBTK, ICAM1, ICAM2, ICAM3, ICAM4, ICAM5, ICE1, ICE2, ICMT, ID1, ID2,
ID3, IDE, IDH1, IDH2, IDH3A, IDH3B, IDH3G, IDI1, IDNK, IDS, IDUA, IER2, IER3, IER3IP1, IER5, IER5L, IFFO1, IFFO2, IFI16, IFI27L1, IFI30, IFITM2, IFITM3, IFNAR1, IFNAR2,
IFNGR1, IFNGR2, IFRD1, IFT122, IFT140, IFT172, IFT20, IFT22, IFT25, IFT38, IFT46, IFT52, IFT54, IFT56, IFT70A, IFT70B, IFT74, IFT80, IFT81, IFT88, IGBP1, IGDCC3, IGDCC4, IGF1, IGF1R,
IGF2, IGF2BP1, IGF2BP2, IGF2BP3, IGF2R, IGFALS, IGFBP1, IGFBP4, IGFL2, IGFLR1, IGHMBP2, IGLV10-54, IGLV2-33, IGLV3-10, IGLV3-21, IGLV6-57, IGSF3, IGSF8, IK, IKBIP, IKBKB, IKBKE, IKBKG, IKZF4, IKZF5,
IL10RB, IL11RA, IL12RB1, IL13RA1, IL17RA, IL17RB, IL17RC, IL18RAP, IL1A, IL1B, IL1R1, IL1RAP, IL23A, IL27RA, IL31RA, IL32, IL33R, IL3RA, IL4, IL40, IL4I1, IL4R, IL5, IL5RA, IL6,
IL6R, IL6ST, ILF2, ILF3, ILK, ILKAP, ILRUN, IMMP1L, IMMP2L, IMMT, IMP3, IMP4, IMPA1, IMPA2, IMPDH1, IMPDH2, INAFM1, INAFM2, INAVA, INCA1, INCENP, INF2, ING1, ING2, ING3,
ING4, ING5, INHA, INHBA, INHBC, INHBE, INIP, INKA2, INO80, INO80B, INO80B-WBP1, INO80C, INO80D, INO80E, INPP1, INPP4A, INPP4B, INPP5A, INPP5B, INPP5D, INPP5E, INPP5F, INPP5K, INPPL1, INSIG1,
INSIG2, INSM2, INSR, INTS1, INTS10, INTS11, INTS12, INTS13, INTS14, INTS15, INTS2, INTS3, INTS4, INTS5, INTS6, INTS6L, INTS7, INTS9, INTU, INVS, IP6K1, IP6K2, IPMK, IPO11, IPO13,
IPO4, IPO7, IPO8, IPO9, IPPK, IQANK1, IQCB1, IQCC, IQCE, IQCH, IQCK, IQCN, IQGAP1, IQGAP2, IQGAP3, IQSEC1, IRAG2, IRAK1, IRAK2, IRAK3, IRAK4, IRF1, IRF2, IRF2BP1, IRF2BP2,
IRF2BPL, IRF3, IRF9, IRGQ, IRS1, IRS2, IRX3, IRX5, ISCA2, ISCU, ISG15, ISG20, ISG20L2, ISL2, ISLR2, ISM2, ISOC1, IST1, ISY1, ISYNA1, ITCH, ITFG1, ITFG2, ITGA2, ITGA2B,
ITGA5, ITGA6, ITGA7, ITGAE, ITGAL, ITGAV, ITGB1, ITGB1BP1, ITGB2, ITGB3, ITGB3BP, ITGB4, ITGB5, ITGB7, ITIH1, ITIH2, ITIH3, ITK, ITM2A, ITM2B, ITPA, ITPK1, ITPKA, ITPKC, ITPR1,
ITPR2, ITPR3, ITPRID2, ITPRIP, ITPRIPL2, ITSN1, ITSN2, IVD, IVNS1ABP, IWS1, IZUMO4, JADE1, JADE2, JAG1, JAG2, JAGN1, JAK1, JAK3, JARID2, JDP2, JKAMP, JMJD1C, JMJD4, JMJD6, JMJD7,
JMJD8, JMY, JOSD1, JOSD2, JPH4, JPT1, JPT2, JRK, JRKL, JSRP1, JUN, JUNB, JUND, JUP, KAAG1, KALRN, KANK1, KANK2, KANK3, KANK4, KANSL1, KANSL1L, KANSL2, KANSL3, KANTR,
KARS1, KAT14, KAT2A, KAT2B, KAT6A, KAT6B, KAT7, KAT8, KATNA1, KATNAL1, KATNAL2, KATNBL1, KATNIP, KAZALD1, KBTBD2, KBTBD3, KBTBD4, KBTBD6, KBTBD7, KBTBD8, KCMF1, KCNAB3, KCNB1, KCNC3, KCND1,
KCNE1, KCNE5, KCNG1, KCNG3, KCNH1, KCNH2, KCNH4, KCNJ10, KCNJ11, KCNJ4, KCNJ6, KCNJ8, KCNK1, KCNK12, KCNMB4, KCNRG, KCTD10, KCTD11, KCTD13, KCTD15, KCTD16, KCTD17, KCTD18, KCTD19, KCTD2,
KCTD20, KCTD21, KCTD3, KCTD5, KCTD6, KCTD7, KCTD8, KCTD9, KDELR1, KDELR2, KDELR3, KDF1, KDM1A, KDM1B, KDM2A, KDM2B, KDM3A, KDM3B, KDM4A, KDM4B, KDM4C, KDM4D, KDM5A, KDM5B, KDM5C,
KDM6A, KDM6B, KDM7A, KDM8, KDR, KDSR, KEAP1, KEL, KGD4, KHDC4, KHDRBS1, KHDRBS3, KHK, KHNYN, KHSRP, KIAA0232, KIAA0319, KIAA0319L, KIAA0513, KIAA0586, KIAA0753, KIAA0825, KIAA0930, KIAA1143, KIAA1191,
KIAA1328, KIAA1549, KIAA1586, KIAA1671, KIAA1958, KIAA2013, KICS2, KIDINS220, KIF11, KIF12, KIF13A, KIF14, KIF15, KIF16B, KIF17, KIF18A, KIF18B, KIF1B, KIF1C, KIF20A, KIF20B, KIF21A, KIF21B, KIF22, KIF23,
KIF27, KIF2A, KIF2C, KIF3B, KIF3C, KIF4A, KIF5A, KIF5B, KIF7, KIF9, KIFBP, KIFC1, KIFC2, KIFC3, KIN, KIRREL2, KISS1R, KIZ, KLC1, KLC2, KLC4, KLF1, KLF10, KLF11, KLF13,
KLF16, KLF2, KLF3, KLF6, KLF7, KLHDC1, KLHDC10, KLHDC2, KLHDC3, KLHDC4, KLHDC7A, KLHDC8A, KLHDC8B, KLHL11, KLHL12, KLHL17, KLHL18, KLHL2, KLHL20, KLHL21, KLHL22, KLHL23, KLHL24, KLHL25, KLHL26,
KLHL27, KLHL30, KLHL32, KLHL36, KLHL38, KLHL41, KLHL42, KLHL5, KLHL7, KLHL8, KLHL9, KLK1, KLK10, KLK12, KLLN, KLRG1, KMT2A, KMT2B, KMT2C, KMT2D, KMT2E, KMT5A, KMT5B, KMT5C, KNG1,
KNL1, KNOP1, KNSTRN, KNTC1, KPNA1, KPNA2, KPNA3, KPNA4, KPNA5, KPNA6, KPNA7, KPNB1, KPTN, KRABD2, KRABD3, KRABD4, KRABD5, KRAS, KRCC1, KREMEN1, KREMEN2, KRI1, KRIT1, KRR1, KRT10,
KRT10-AS1, KRT15, KRT18, KRT19, KRT3, KRT34, KRT36, KRT77, KRT78, KRT79, KRT8, KRTAP10-12, KRTAP10-6, KRTAP12-1, KRTAP2-3, KRTAP2-4, KRTAP5-5, KRTCAP2, KRTCAP3, KSR1, KSR2, KTI12, KTN1, KXD1, KYAT1,
KYAT3, KYNU, L2HGDH, L3HYPDH, L3MBTL1, L3MBTL2, L3MBTL4, LACTB, LACTB2, LACTBL1, LAG3, LAMA4, LAMA5, LAMB2, LAMB3, LAMC1, LAMC3, LAMP1, LAMP2, LAMTOR1, LAMTOR2, LAMTOR3, LAMTOR4, LAMTOR5, LANCL1,
LANCL2, LAP3, LAPTM4A, LAPTM4B, LARGE1, LARP1, LARP1B, LARP4, LARP4B, LARS1, LARS2, LAS1L, LASP1, LATS1, LATS2, LAX1, LBH, LBHD1, LBR, LBX2, LCA5, LCA5L, LCAT, LCK, LCLAT1,
LCMT1, LCMT2, LCN12, LCN2, LCOR, LCORL, LCP1, LDAH, LDB1, LDHA, LDHD, LDLR, LDLRAD4, LDLRAP1, LEAP2, LEF1, LEKR1, LEMD2, LEMD3, LENG1, LENG8, LEO1, LEP, LEPR, LEPROT,
LEPROTL1, LETM1, LETM2, LETMD1, LFNG, LGALS1, LGALS3BP, LGALS4, LGALS8, LGALSL, LGMN, LGR4, LGR5, LGR6, LHB, LHFPL2, LHFPL5, LHX3, LIAS, LIFR, LIG1, LIG3, LIG4, LILRA1, LILRA2,
LIM2, LIMA1, LIMD1, LIME1, LIMK2, LIMS1, LIN28A, LIN37, LIN52, LIN54, LIN7B, LIN7C, LIN9, LINC02694, LINC03040, LINS1, LIPE, LIPT1, LIPT2, LITAFD, LLGL1, LLGL2, LLPH, LMAN1, LMAN2,
LMAN2L, LMBR1, LMBR1L, LMBRD1, LMBRD2, LMF1, LMF2, LMLN, LMNA, LMNB1, LMNB2, LMNTD1, LMNTD2, LMO2, LMO4, LMTK1, LMTK2, LNP1, LNPEP, LNPK, LNX2, LOC112694756, LOC114841037, LOC730098, LONRF1,
LONRF3, LOX, LOXL4, LPAR5, LPCAT2, LPCAT3, LPCAT4, LPGAT1, LPIN1, LPIN2, LPIN3, LPO, LPP, LPXN, LRATD2, LRBA, LRCH1, LRCH2, LRCH3, LRCH4, LRFN4, LRG1, LRIF1, LRIG1, LRIG2,
LRIG3, LRMDA, LRP1, LRP10, LRP11, LRP1B, LRP2, LRP2BP, LRP3, LRP5, LRP5L, LRP6, LRPAP1, LRPPRC, LRR1, LRRC1, LRRC14, LRRC17, LRRC20, LRRC23, LRRC24, LRRC27, LRRC28, LRRC3, LRRC36,
LRRC37A3, LRRC37B, LRRC3C, LRRC40, LRRC41, LRRC42, LRRC45, LRRC46, LRRC47, LRRC49, LRRC56, LRRC57, LRRC58, LRRC59, LRRC61, LRRC63, LRRC71, LRRC75B, LRRC8A, LRRC8B, LRRC8C, LRRC8D, LRRC8E, LRRC9, LRRCC1,
LRRFIP1, LRRFIP2, LRSAM1, LRTOMT, LRWD1, LSG1, LSM1, LSM10, LSM11, LSM12, LSM14A, LSM14B, LSM2, LSM4, LSM5, LSM7, LSM8, LSMEM1, LSR, LSS, LTA4H, LTAP1, LTB4R2, LTBP1, LTBP2,
LTBR, LTN1, LTO1, LTV1, LUC7L, LUC7L2, LUC7L3, LURAP1, LUZP1, LY6G6F, LY75, LYAR, LYL1, LYN, LYNX1, LYPD2, LYPD5, LYPLA1, LYPLA2, LYPLAL1, LYRM1, LYRM2, LYRM4, LYRM7, LYRM9,
LYSET, LYSMD1, LYSMD3, LYSMD4, LYST, LYZ, LZIC, LZTFL1, LZTR1, LZTS2, LZTS3, M6PR, MAB21L4, MACF1, MACIR, MACO1, MACROD1, MACROH2A1, MACROH2A2, MAD1L1, MAD2L1, MAD2L1BP, MAD2L2, MADCAM1, MADD,
MAEA, MAEL, MAF, MAF1, MAFA, MAFB, MAFF, MAFG, MAFK, MAGEA10, MAGEB1, MAGED1, MAGED2, MAGEF1, MAGI1, MAGI2, MAGI3, MAGOH, MAGOHB, MAGT1, MAIP1, MAJIN, MAK, MAK16, MALSU1,
MALT1, MAMDC4, MAML1, MAML3, MAMSTR, MAN1A1, MAN1A2, MAN1B1, MAN1C1, MAN2A1, MAN2A2, MAN2B1, MAN2B2, MAN2C1, MANBA, MANBAL, MANEA, MANF, MAOA, MAOB, MAP1A, MAP1LC3B, MAP2K1, MAP2K2, MAP2K3,
MAP2K4, MAP2K5, MAP2K6, MAP2K7, MAP3K1, MAP3K10, MAP3K11, MAP3K12, MAP3K13, MAP3K14, MAP3K15, MAP3K19, MAP3K20, MAP3K3, MAP3K4, MAP3K5, MAP3K7, MAP3K7CL, MAP3K8, MAP3K9, MAP4, MAP4K1, MAP4K2, MAP4K3, MAP4K4,
MAP4K5, MAPDA, MAPK1, MAPK11, MAPK12, MAPK13, MAPK14, MAPK1IP1L, MAPK3, MAPK4, MAPK7, MAPK8, MAPK8IP1, MAPK8IP3, MAPK9, MAPKAP1, MAPKAPK2, MAPKAPK3, MAPKAPK5, MAPKBP1, MAPRE1, MAPRE2, MAPT, MARCHF2, MARCHF3,
MARCHF5, MARCHF6, MARCHF7, MARCHF8, MARCHF9, MARCKS, MARCKSL1, MARF1, MARK1, MARK2, MARK3, MARK4, MARS1, MARS2, MARVELD2, MARVELD3, MAS1, MASP1, MASP2, MAST1, MAST2, MAST3, MAST4, MASTL, MAT1A,
MAT2A, MAT2B, MATCAP1, MATCAP2, MATN3, MATR3, MAU2, MAVS, MAX, MAZ, MB21D2, MBD1, MBD2, MBD3, MBD3L1, MBD4, MBD5, MBD6, MBIP, MBLAC1, MBLAC2, MBNL1, MBNL3, MBOAT1, MBOAT2,
MBOAT4, MBOAT7, MBTD1, MBTPS1, MBTPS2, MCAM, MCAT, MCC, MCCC2, MCEE, MCF2L, MCF2L2, MCFD2, MCL1, MCM10, MCM2, MCM3, MCM3AP, MCM4, MCM5, MCM6, MCM7, MCM8, MCM9, MCMBP,
MCOLN1, MCPH1, MCRIP1, MCRIP2, MCRS1, MCTP1, MCTP2, MCTS1, MCU, MCUB, MCUR1, MDC1, MDH1, MDH1B, MDH2, MDK, MDM2, MDM4, MDN1, MDP1, ME1, ME2, ME3, MEA1, MEAF6,
MECOM, MECP2, MECR, MED1, MED10, MED12, MED12L, MED13, MED13L, MED14, MED15, MED16, MED17, MED18, MED19, MED20, MED21, MED22, MED23, MED24, MED25, MED26, MED28, MED29, MED30,
MED31, MED4, MED6, MED7, MED8, MED9, MEF2A, MEF2B, MEF2C, MEF2D, MEGF8, MEGF9, MEIG1, MEIOB, MEIS1, MEIS2, MELK, MELTF, MEMO1, MEPCE, MERTK, MESD, MEST, MET, METAP1,
METAP1D, METAP2, METRN, METRNL, METTL1, METTL13, METTL14, METTL15, METTL16, METTL21A, METTL22, METTL23, METTL25, METTL25B, METTL26, METTL27, METTL2A, METTL2B, METTL3, METTL4, METTL5, METTL6, METTL8, METTL9, MEX3A,
MEX3B, MEX3C, MEX3D, MFAP3, MFAP3L, MFAP4, MFF, MFGE8, MFN1, MFN2, MFSD1, MFSD11, MFSD6, MGA, MGAT1, MGAT2, MGAT4A, MGAT4B, MGAT5, MGAT5B, MGME1, MGMT, MGRN1, MGST2, MGST3,
MIA, MIA2, MIA3, MIB1, MIB2, MICAL2, MICAL3, MICALL1, MICALL2, MICOS10, MICOS10-NBL1, MICU1, MICU2, MICU3, MID1IP1, MIDEAS, MIDN, MIEF2, MIER1, MIER2, MIER3, MIF, MIF4GD, MIGA1, MIGA2,
MIIP, MILR1, MIMS1, MIMS2, MINDY1, MINDY2, MINDY3, MINDY4, MINK1, MINPP1, MIOS, MIOX, MIPEP, MIPOL1, MIR1915HG, MIR9-1HG, MIS12, MIS18A, MIS18BP1, MISFA, MISO1, MISP3, MITD1, MITF, MIX23,
MIXL1, MKI67, MKKS, MKLN1, MKNK1, MKNK2, MKRN1, MKRN2, MKRN3, MKS1, MLEC, MLF2, MLH1, MLH3, MLIP, MLLT1, MLLT10, MLLT3, MLLT6, MLNR, MLST8, MLX, MLXIP, MLXIPL, MLYCD,
MMAB, MMACHC, MMADHC, MMD, MMGT1, MMP1, MMP11, MMP15, MMP19, MMP2, MMP24OS, MMS19, MMS22L, MMUT, MNAT1, MND1, MNMIP1, MNT, MNX1, MOAP1, MOB1A, MOB1B, MOB3A, MOB3C, MOB4,
MOCOS, MOCS1, MOCS2, MOCS3, MOGAT1, MOGAT2, MOGAT3, MOGS, MON1A, MON1B, MON2, MORC2, MORC3, MORC4, MORF4L1, MORF4L2, MORN1, MORN2, MORN4, MORN5, MOSMO, MOSPD2, MOSPD3, MPC1, MPC2,
MPDU1, MPDZ, MPG, MPHOSPH10, MPHOSPH6, MPHOSPH8, MPHOSPH9, MPI, MPLKIP, MPND, MPP3, MPRIP, MPST, MPV17, MPV17L, MPV17L2, MPZ, MPZL1, MPZL3, MRAP2, MRAS, MRC2, MRFAP1, MRFAP1L1, MRGBP,
MRI1, MRM1, MRM2, MRM3, MRNIP, MROH1, MROH6, MROH8, MRPL1, MRPL10, MRPL11, MRPL12, MRPL13, MRPL14, MRPL15, MRPL16, MRPL17, MRPL18, MRPL19, MRPL2, MRPL20, MRPL21, MRPL22, MRPL27, MRPL28,
MRPL3, MRPL30, MRPL32, MRPL33, MRPL35, MRPL36, MRPL37, MRPL38, MRPL39, MRPL4, MRPL40, MRPL42, MRPL43, MRPL44, MRPL45, MRPL46, MRPL47, MRPL48, MRPL49, MRPL50, MRPL51, MRPL52, MRPL54, MRPL55, MRPL57,
MRPL58, MRPL9, MRPS10, MRPS11, MRPS12, MRPS14, MRPS15, MRPS16, MRPS17, MRPS18A, MRPS18B, MRPS18C, MRPS2, MRPS21, MRPS22, MRPS23, MRPS24, MRPS25, MRPS26, MRPS27, MRPS28, MRPS30, MRPS31, MRPS33, MRPS34,
MRPS35, MRPS5, MRPS6, MRPS7, MRPS9, MRRF, MRS2, MRTFA, MRTFB, MRTO4, MS4A2, MS4A3, MS4A6A, MSANTD2, MSANTD3, MSANTD4, MSH2, MSH3, MSH4, MSH5, MSH6, MSI2, MSL1, MSL2, MSL3,
MSLNL, MSMO1, MSMP, MSRB1, MSRB2, MST1, MSTO1, MSX1, MT1F, MT1X, MT2A, MTA1, MTA2, MTA3, MTAP, MTARC1, MTARC2, MTBP, MTCH1, MTCH2, MTCL1, MTCL2, MTCP1, MTDH, MTERF1,
MTERF2, MTERF3, MTERF4, MTF1, MTF2, MTFMT, MTFP1, MTFR1, MTFR1L, MTFR2, MTG1, MTG2, MTHFD1, MTHFD1L, MTHFD2, MTHFD2L, MTHFR, MTHFS, MTHFSD, MTIF2, MTIF3, MTLN, MTM1, MTMR1, MTMR10

Transcription factor: CEBPD (CCAAT enhancer binding protein delta)
